BAX (Homo sapiens): relations recorded in MSigDB transcription factor motif sets

BAX has its expression controlled by ARNT; GABPA; GABPB2; ITGAL; MAX [PMID 11103792]; MYC [PMID 11103792, 15034932]; SREBF1.